Organism: Homo sapiens
Source: Enrichr library Elsevier Pathway Collection
Set type: genes taking part in a curated pathway
Resource: http://www.transgene.ru/disease-pathways/

Genes (85):
ACACA, ACLY, AGPAT2, AKT1, ALDOA, AZGP1, BSG, CAPN2, CASP3, CAST, CD36, CD44, CEBPB, CTNNB1, CXCL8, EGF, EGFR, ENO1, ENO2, FABP4, FASN, FBP1, FBXO32, GAPDH, GLS,
GPI, GSK3B, HIF1A, HK1, HK2, HRAS, HSF1, KDR, KRAS, LDHA, LIPE, LPCAT1, MAP1LC3B, MGLL, MPC1, MSTN, MYC, NF1, NFE2L2, NRAS, PDK1, PDK3, PECAM1, PFKFB3, PFKM,
PGAM1, PGK1, PHGDH, PIK3CA, PKM, PNPLA2, PTEN, RB1, RELA, SCD, SLC16A1, SLC16A3, SLC16A4, SLC16A7, SLC1A5, SLC2A1, SLC2A3, SLC3A2, SLC7A11, SLC7A5, SNAI1, SREBF1, SREBF2, STK11, TGFB2,
TNF, TP53, TP63, TP73, TRIM63, TSC1, TSC2, TXNIP, VEGFA, VHL

Set: Proteins with Altered Expression in Cancer Metabolic Reprogramming
